Organism: Rattus norvegicus
Source: Gene Ontology annotations
Aspect: biological process
Evidence codes: IDA direct assay; IEA electronic annotation; IEP expression pattern; IMP mutant phenotype; ISO sequence orthology; ISS sequence or structural similarity

Genes annotated directly (21):
- Drd5 (dopamine receptor D5): involved in, IMP PMID:17142305
- Chrnb2 (cholinergic receptor nicotinic beta 2 subunit): acts upstream of or within, ISO | involved in, ISO
- Crhr1 (corticotropin releasing hormone receptor 1): involved in, IMP PMID:15932935
- Nf1 (neurofibromin 1): acts upstream of or within, ISO | involved in, ISS
- Pln (phospholamban): involved in, ISS; IEA; ISO
- Sgk1 (serum/glucocorticoid regulated kinase 1): involved in, IMP PMID:14656333
- Tafa2 (TAFA chemokine like family member 2): involved in, IEA; ISO
- Nptn (neuroplastin): involved in, IDA PMID:21480899
- Abcc8 (ATP binding cassette subfamily C member 8): involved in, IMP PMID:24114458
- App (amyloid beta precursor protein): acts upstream of or within, ISO | involved in, ISS
- Mtor (mechanistic target of rapamycin kinase): involved in, IMP PMID:20599569
- Cck (cholecystokinin): involved in, IMP PMID:12450740
- Nts (neurotensin): involved in, IMP PMID:20219557
- Neto1 (neuropilin and tolloid like 1): involved in, IEA; ISO
- Rag1 (recombination activating 1): involved in, IMP PMID:22964459
- Creb1 (cAMP responsive element binding protein 1): involved in, IMP PMID:25031400
- Rgs14 (regulator of G-protein signaling 14): involved in, IMP PMID:19574389
- Kit (KIT proto-oncogene receptor tyrosine kinase): involved in, IMP PMID:11112797
- Nog (noggin): involved in, IMP PMID:12740172; ISO
- Pias1 (protein inhibitor of activated STAT, 1): involved in, IMP PMID:25031400
- Ptprz1 (protein tyrosine phosphatase, receptor type Z1): involved in, IEP PMID:12737936

Genes annotated directly: acts upstream of or within, ISO (51):
Abl2, Adam2, Adra1b, Ap1s2, Apbb1, Atp1a2, Atp1a3, Atxn1, B4galt2, Braf, Cacna1c, Cacna1e, Cdk5, Ckap5, Cntnap3, Comt, Ctns, Dbh, Dcdc2a, Ddhd2, Drd1, Drd2, Drd3, Grin1, Grin2a,
Hif1a, Hmgcr, Hrh1, Hrh2, Htt, Idua, Ift20, Itgb1, Kmt2a, Kras, Lrrn4, Mecp2, Meis2, Nlgn3, Nps, Pde1b, Pde8b, Pianp, Ppp1r1b, Ric8a, Sct, Slc7a11, Syngap1, Tanc1, Ttc36,
Zzef1

Genes annotated directly: involved in, ISO (7):
Abca7, Chrd, Deaf1, Foxb1, Ndrg4, Synpo, Tuba1a

GO term: visual learning
Any process in an organism in which a change in behavior of an individual occurs in response to repeated exposure to a visual cue.
Identifier: GO:0008542
Parent terms: is a visual behavior; is a associative learning
